Organism: Homo sapiens
Source: DisGeNET, all sources
Class: Congenital Abnormality

Score 0.1 to 0.3 (14):
COL6A1, COL6A2, COL6A3, MEOX1, PPP2R5D, TTN, KDM5C, GDF3, PHIP, ERGIC1, UBA5, GDF6, TTN-AS1, NPHP3-ACAD11

Score below 0.1, mostly text-mined (5):
BCL2, CHD3, ELN, TGFB1, ASPN

Disease: Congenital torticollis
UMLS: C0079352
